Organism: Homo sapiens
Source: DisGeNET, all sources
Class: Disease or Syndrome

Score below 0.1, mostly text-mined (14):
- IL4 (interleukin 4)
- IFNG (interferon gamma)
- AHSG (alpha 2-HS glycoprotein)
- CRH (corticotropin releasing hormone)
- CYP2C19 (cytochrome P450 family 2 subfamily C member 19)
- GPS1 (G protein pathway suppressor 1)
- TNC (tenascin C)
- IL3 (interleukin 3)
- IL5RA (interleukin 5 receptor subunit alpha)
- IL13 (interleukin 13)
- TGFB1 (transforming growth factor beta 1)
- NR0B2 (nuclear receptor subfamily 0 group B member 2)
- ADAM33 (ADAM metallopeptidase domain 33)
- NPSR1 (neuropeptide S receptor 1)

Disease: Rhinoconjunctivitis
UMLS: C0861155
